microRNA set: Lrrc61
Species: Mus musculus
Database: miEAA, miRTarBase mature

microRNAs (5):
mmu-miR-466l-5p, mmu-miR-466i-5p, mmu-miR-466k, mmu-miR-466d-5p, mmu-miR-3074-5p
